# TOR1AIP2

Organism: Homo sapiens
Source: miEAA, NPInter precursor

microRNAs (3):
- hsa-mir-24-1
- hsa-mir-6807
- hsa-mir-216b
